pha-4 (Defective pharyngeal development protein 4) (part 3 of 5)
Caenorhabditis elegans, TF2DNA, genes with a predicted binding site upstream

Predicted targets, continued:
pcmd-1, T20D4.20, K09F6.10, F38A1.6, C08B6.8, decr-1.1, Y53F4B.27, T04H1.5, C03H5.6, chil-5, fbxb-12, pei-1, rrf-1, ceh-13, clec-135, F10B5.2, Y57A10B.2, F09C6.12, clec-215, F53G2.1, zig-10, F11G11.13, srx-113, F46C8.1, math-46,
tag-290, wrt-9, clec-261, mel-46, zen-4, clpr-3, T01B10.5, ins-14, srbc-79, rec-1, C50E3.2, glt-7, K11E8.7, C15F1.8, math-23, M05B5.7, R09D1.13, dyrb-1, F22B7.9, pqn-13, ipla-7, pup-3, F21A3.3, B0228.6, C46H11.7,
math-10, nsf-1, lgc-11, phip-1, cht-5, nhr-82, cpt-5, C39B5.2, nhr-277, F23F1.6, C46G7.2, nucb-1, eya-1, C28H8.2, col-153, F52F10.2, F25E5.16, txt-10, col-42, EEED8.2, cdc-48.1, H01G02.4, F44A2.7, nhr-196, nspd-6,
ztf-13, prhg-1, droe-4, W06H8.4, T24A6.17, T05A12.4, C35C5.10, smgl-1, clec-233, abhd-5.2, sre-19, cyp-35C1, C27D8.4, gfi-2, R10F2.4, C47B2.9, arf-6, F49E12.10, cdkl-1, vab-15, phat-3, spch-3, tom-1, fbxa-86, cpna-3,
acs-22, Y51H4A.8, let-502, ndx-7, F07B7.1, fbxa-112, his-26, usp-33, F57B10.8, F42G4.2, dmd-10, nspa-2, clec-205, F13E9.9, W08F4.12, T24D3.2, F53A3.1, spe-27, Y66D12A.19, Y41E3.22, C25H3.1, F52F12.9, cht-1, mfsd-13.2, lelo-2,
C24H11.5, F52C9.5, srh-35, col-51, F09D12.2, btb-11, C39D10.7, F59D12.3, tag-296, aprt-1, nuc-1, F46C8.8, C47A4.5, Y71H2AM.12, rpc-2, F29D10.2, fbxa-21, scrm-2, Y75B12B.8, srw-3, mig-10, prg-1, epg-8, swt-1, arrd-2,
spex-1, ceh-74, C13C4.7, hir-1, T16G1.4, clec-17, nhr-115, mrps-5, dpy-27, chaf-1, cank-26, T25B6.1, pes-2.1, sri-42, otpl-7, srw-69, W02D9.6, acy-3, rps-23, K06A4.6, aex-1, snpc-3.4, epg-9, W06G6.11, ugt-45,
C03F11.4, gtf-2H4, srg-48, F55G7.5, mekk-3, C03G6.6, F56H9.8, sahd-1, acs-6, cdh-8, Y82E9BR.9, C18E3.4, sre-15, C07E3.9, doxa-1, srw-29, srh-80, dapk-1, xpg-1, W04G5.10, glo-2, ZC374.2, B0207.1, T12A7.7, Y69A2AR.23,
btb-17, F59A6.2, C28H8.7, C24A11.6, ipla-5, F57E7.2, H40L08.2, Y41E3.6, egg-2, R04A9.1, Y49F6B.12, rho-1, T25D3.3, gpcp-2, B0379.1, C25A6.1, rsks-1, zag-1, math-44, F59A3.2, Y46H3C.4, sre-38, C34B4.5, tba-7, rab-30,
F58A6.9, nhr-63, C24A3.1, F13A7.11, nssp-78, srh-300, F11E6.9, nep-2, csn-6, cgt-3, gtf-2H5, sec-20, nsph-4.3, tomm-22, gtnt-28, atx-3, clec-9, bud-31, fbxc-25, igdb-2, tbb-6, clec-132, fbxb-75, cyts-1, kel-8,
kmo-2, T05D4.5, T10H4.4, H20J04.9, C44F1.1, oac-7, H04D03.6, srx-62, mgl-1, R02D5.6, zhit-2, str-173, abts-4, ZK973.9, E02H4.7, M03B6.4, sec-24.2, M04D8.5, C04F12.6, nmy-3, M01A8.1, spe-54, gldi-5, M04F3.5, spp-16,
nhr-164, mtcu-2, unc-104, phy-3, C46H11.6, srw-139, K02F3.9, ttr-33, Y9C9A.17, C45B2.6, hlh-12, igcm-1, R10E8.5, K09F6.5, chch-3, acd-1, thoc-7, acr-8, ndx-8, eif-2Bgamma, sec-11, Y66H1A.5, T22B7.7, Y61A9LA.10, T22G5.3,
F40H3.6, VC5.2, Y51A2B.4, cpg-22, R09F10.3, ebp-2, plp-2, F53H4.3, ztf-6, cku-80, set-23, xbx-9, txt-7, pkc-2, Y48G10A.6, try-4, pkhm-2, hrg-11.2, T06G6.3, gtnt-51, C16A3.2, let-23, Y39B6A.34, M03C11.3, F41G3.2,
ttr-12, 21ur-10290, bath-29, srlf-3, H01G02.1, T23B7.2, nssp-61, C01C10.2, nhr-264, adk-1, srh-38, Y75B12B.13, srd-43, nssp-60, ugt-58, sre-37, pmk-2, frpr-16, scc-2, sdz-11, btb-5, dpy-1, apl-1, lhgd-1, irld-9,
C53D6.10, K09C4.2, str-165, ccpp-1, mop-25.2, elt-2, K08E3.2, hcp-2, str-156, Y75B8A.7, acs-10, dnj-26, Y32B12B.2, C06A5.3, fis-1, daf-1, F38A6.5, T19H12.12, set-17, K12H6.2, msh-2, C35D6.3, K09E9.1, C32D5.11, ran-2,
ins-15, F44G4.3, F40E3.6, str-146, C32E8.1, Y57A10C.11, chil-8, srz-100, acbp-8, F58G1.9, F56A4.11, sdz-5, T05A7.3, fbxa-188, sra-34, lips-6, ubc-16, Y54G2A.45, F33E2.5, capg-2, rde-12, B0303.14, srn-1, C01G12.9, srr-6,
mir-8199, K07C11.8, T05B4.8, Y39E4B.5, C47E12.11, E03H4.2, klu-2, lelo-4, Y108G3AL.2, neg-1, ZK328.6, faah-3, Y48G1BR.1, acr-6, srt-30, rom-1, nte-2, kin-19, F43E12.1, ceh-33, stl-1, gst-27, F49H6.12, F07C6.4, vab-2,
zipt-2.2, tut-2, K02F6.8, dpf-4, C36C9.6, dsl-6, pdhb-1, dld-1, exo-3, algn-10, C01G10.4, F38B6.7, gpx-8, arx-1, srw-98, tax-2, dap-1, skpo-2, F47B8.1, clec-134, sshk-1, txt-1, Y48G1C.8, mstr-2, C02F4.4,
gpa-13, C48B6.4, F42G2.5, C10G8.3, ttr-26, C39B10.7, Y73B3A.1, F37H8.7, fdr-1, dbd-19, nsun-5, F07G6.2, F14F8.14, F23C8.13, mdt-1.2, sra-17, fbxc-48, srx-21, ttr-52, C01C4.3, C08E8.11, sru-21, F37C12.21, sly-1, gsp-4,
dnj-23, pqn-41, sod-1, F32D8.14, ddo-1, mrps-35, cept-1, egg-3, K02E7.12, clec-252, pqn-42, D1054.18, Y45G12C.10, str-220, str-4, nab-1, T22B11.3, copa-1, clec-185, Y43F8B.24, apy-1, vps-37, C53D6.11, srt-53, Y43F8B.9,
scl-23, F15E6.10, M116.1, R04A9.7, F40A3.2, osm-3, nlp-80, slcr-46.1, ntfc-1, idpp-4, F54B8.4, srh-199, snt-1, aakb-1, sdz-2, chtb-1, T10B10.9, tmed-10, btb-16, gtnt-3, K04C1.3, npr-9, C50A2.7, ptr-15, srh-119,
fbxl-2, fib-1, str-182, gln-5, Y59H11AR.3, ssp-10, Y71H2AM.11, cebp-1, klf-2, smo-1, pcbd-1, F26H9.5, R12C12.6, twk-34, rpl-13A, his-3, C08B11.9, T26G10.1, F41D3.6, K08H2.4, T22C1.5, asna-1, H09G03.1, F34H10.4, clec-198,
rpn-9, unc-37, cest-2.3, D2024.4, F21D9.4, des-2, H05O09.3, Y69A2AR.14, C14C6.7, srd-4, exos-7, nhr-288, F29A7.3, K02B7.3, atg-16.1, acdh-3, oac-13, mdt-18, C33A12.19, T14G11.1, F44G4.6, dsh-1, T03F1.11, warf-1, ipmk-1,
fbxa-15, srw-89, srw-73, best-8, str-190, F09E5.3, T09B4.3, D1022.3, srz-1, K06H7.1, fbxc-7, clec-189, chil-2, srg-65, usip-1, mys-4, snf-9, R102.10, nhr-163, T15B7.10, Y8A9A.4, srh-109, C44C10.3, pix-1, clc-12,
Y39B6A.32, srh-16, K07G5.5, Y47H9C.9, lipl-2, gpd-2, srw-53, vet-1, F56D5.5, dif-1, cup-4, Y54G2A.52, cutl-18, nssp-7, let-721, D1054.8, dlhd-1, sre-50, C10B5.3, txt-6, pqn-36, ima-1, K10D6.3, Y37H2A.11, cox-5A,
edc-4, Y75B8A.31, srj-38, pbs-3, C07A4.3, F56B6.6, ZK1127.13, lin-56, srt-16, lem-3, ima-2, T22B2.1, F09C6.16, tbx-37, srsy-1, pugs-3, Y55F3BR.6, sra-27, srv-6, F14H3.3, C05C12.4, nhr-20, Y51B9A.7, clec-7, pgp-14,
ndnf-1, eral-1, ZC190.10, elo-6, lgc-35, B0205.14, F40G12.2, 21ur-9334, T19D12.6, fkh-4, spch-1, fbxb-78, F33C8.2, hum-6, ZK550.6, Y23H5B.3, F36D1.12, F01G12.1, C18A3.11, sru-38, amt-1, C50F4.16, R05D3.6, tsp-1, abhd-12,
col-184, srt-55, C25G4.7, phb-1, srw-94, tba-6, srw-103, srz-66, E02H4.6, C17E4.20, cfz-2, D1086.19, F58D12.3, F16B3.2, idpp-13, C43H6.6, C50F4.9, srh-201, col-8, prp-9, nfyb-1, osgn-1, snf-12, F43G6.16, W01H2.2,
clec-36, gldi-6, mom-4, cyn-13, T05B4.10, egl-3, ins-32, Y32G9B.1, cup-14, C04B4.5, F14D7.12, F26D11.12, srd-16, nssp-36, K02G10.5, him-4, nlp-9, hpo-12, hlh-26, ilcr-2, phf-15, inx-13, twk-44, fubl-4, T25B9.3,
Y53C10A.6, C05C12.1, R102.3, C55A6.12, vms-1, F25H5.10, ZK287.9, col-40, lin-29, col-13, mrps-10, rpl-17, E02H4.4, 21ur-11429, sdpn-1, T13F2.6, ntp-1, epic-3, Y54E5A.5, Y69E1A.5, nhr-128, R10F2.6, ubh-4, slc-36.2, ero-1,
srsx-19, btb-10, B0563.18, Y43F8B.15, irld-51, F32D8.12, ech-9, acl-14, mcm-2, C46C2.3, eel-1, F53A9.7, F57H12.6, K11H12.1, F15G9.2, sre-4, K04A8.2, Y38H6C.18, egl-10, ocam-1, C04G2.5, upp-1, srd-18, nhr-47, R01H2.2,
ucr-2.2, Y110A2AL.9, str-206, M110.10, B0024.18, kars-1, spig-1, B0244.5, rop-1, Y73F8A.22, ccdc-12, C13C4.8, C06C6.9, fbxc-53, cutl-9, C10C5.3, sec-16A.2, str-230, exp-1, T22F3.8, Y22D7AL.7, str-2, fah-1, lpd-9, pcrg-1,
ZK354.8, Y38F1A.7, M57.2, gss-1, C36E8.6, M03D4.4, unc-59, ugt-38, srx-38, C10C6.3, srh-36, T24C4.5, ZK673.4, Y102A11A.5, col-186, hot-7, dpf-1, F13B12.2, swsn-3, srt-41, fbxb-95, nssp-66, str-174, ZK512.7, C32D5.10,
srd-51, rpt-6, D1025.1, K08F9.3, lact-7, H41C03.3, nmr-2, Y62H9A.9, fipr-4, ctsa-1.2, K09C4.9, arrd-5, T04C12.9, srbc-58, col-17, C39B5.10, nhr-153, aakb-2, gpx-5, F20A1.2, nhr-26, F55C9.3, acr-19, VZK822L.2, ttn-1,
srg-58, C27D6.11, cyp-34A9, srw-100, sre-5, pno-1, M176.4, C03B8.3, ets-8, clec-87, unc-84, oac-44, col-154, Y53F4B.1, srlf-33, R11.4, B0244.11, srh-239, asp-9, F21D9.2, T26F2.1, srj-6, K07H8.5, set-6, K04E7.1,
T10D4.14, ZK970.8, nhr-280, C15H11.10, scl-17, Y116A8A.6, clec-139, glb-21, C16C10.8, laat-1, dzpr-1, atm-1, tat-1, K02E10.4, clec-86, clec-137, srv-24, ZK616.61, bath-26, gpdh-2, ZK675.4, elt-7, CC8.1, ada-2, ogdh-2,
glct-4, slc-36.4, C08G9.1, C53A3.3, gpa-3, F01D4.5, C54G4.7, catp-1, str-178, srh-167, rbg-1, Y52B11A.4, R08F11.1, T06D8.9, Y53H1B.4, srd-53, Y42A5A.1, Y92H12A.5, fbxa-125, mdt-17, C10E2.2, EEED8.14, micu-1, hst-2, H02F09.2,
C03B1.2, ZK1290.14, C08E3.14, rgs-9, clc-20, K03H9.3, nhr-276, sri-11, egrh-1, zipt-16, K12B6.4, F38B6.3, R09H10.1, F47B8.5, srh-278, B0361.11, col-168, Y39G10AL.1, F13B6.3, pes-9, F16H6.3, epic-2, grl-8, K08C7.7, T04A6.1,
col-98, Y38C1AA.6, T19C4.1, mcp-1, C03A7.13, str-25, taap-1, math-7, fat-3, str-33, sra-6, ZK6.6, lin-18, mrpl-51, Y6E2A.4, C27A7.9, Y73B3A.13, K10D3.4, gck-1, F14D7.8, ZC116.1, gst-23, kin-5, swd-2.2, H25P06.5,
ZK1320.7, T20B6.1, nhr-260, F31F7.3, K01A2.5, oct-2, etfm-1, natc-3, F58B4.5, T11G6.2, ugt-47, clec-48, C01B10.7, srg-53, C05A9.2, fzo-1, Y12A6A.1, pqn-67, nmgp-1, dod-21, Y73E7A.5, R102.8, F10D7.5, ins-3, homt-1,
fbxa-62, ncx-6, C46C11.4, Y25C1A.13, T28F4.1, irg-2, F29B9.12, Y55F3AM.11, gpd-3, pho-12, Y4C6B.7, alh-1, clec-210, F40G9.8, F08D12.7, col-147, pho-6, str-55, cdkr-3, ndua-13, mapk-15, C14C6.12, glb-32, fbxb-99, Y47D3A.32,
Y57A10A.2, F48G7.12, elo-9, F56D2.2, nos-2, nssp-90, wrm-1, T02H6.4, T20H9.6, nhr-8, snb-2, sri-9, acs-17, twk-21, K08D8.7, dhhc-1, AH9.6, zfp-1, kin-18, F31F6.1, Y55F3AM.21, ZK285.2, ubc-22, T13F2.2, B0280.2,
aman-3, sru-39, srt-18, glb-4, fbxc-15, str-77, M04D5.3, Y71G12B.35, str-232, npa-1, T03F7.6, asg-2, ZK430.5, rnr-2, lars-1, math-35, nmat-2, srv-5, T06A10.2, Y65B4BL.6, W02H5.16, T27A1.3, tkt-1, F44G4.1, W09C3.1,
nphp-4, lim-4, egl-27, twk-12, his-68, irld-15, spat-1, pcaf-1, CE7X_3.2, elt-4, arl-1, Y105E8B.9, try-12, F41E7.2, ecps-1, pad-2, lys-7, ttr-8, rsu-1, rpl-31, C35E7.5, nhr-291, set-10, dhs-21, C13A2.12,
F42G4.7, C06E4.6, F59A2.2, C35A5.10, F38A1.13, pes-1, smg-4, Y53H1B.2, F16C3.2, T18D3.1, Y39F10A.2, C17C3.1, mpst-7, cest-32, ethe-1, F44A6.4, nphp-1, Y14H12B.1, hrg-13, C34F11.8, W06B4.2, C06B8.7, syd-9, K03B8.8, paqr-2,
C44B9.2, F35F10.5, Y38H6C.8, rft-1, htrl-1, pygo-1, nhr-207, lmp-1, Y51H4A.22, F25H2.4, C56G2.9, nac-1, Y105C5B.8, F52E10.3, ZK1320.9, T01B7.13, Y59A8B.19, C48D5.3, K09C6.6, clec-21, klp-4, pir-1, rtel-1, srv-21, srz-12,
pld-1, srx-121, unc-51, W04G3.12, ZK1025.2, txdc-15, R186.8, T07D3.4, git-1, mrp-6, Y54E10A.17, rab-11.2, H01M10.2, alh-2, ufd-3, nssp-91, R02C2.1, F42G4.6, cutl-24, daf-8, T20D4.11, col-173, C01G10.9, bris-1, M01D7.1,
T06G6.4, rbm-3.1, F13A2.10, Y32B12A.5, acs-19, pqn-88, osta-2, unc-14, F41H10.5, htp-2, inx-2, srt-32, col-12, ugt-65, C33E10.8, lit-1, pugs-9, Y45G5AM.4, Y5H2A.4, dur-1, clpf-1, unk-1, dylt-3, clec-213, T23G11.10,
ceh-7, D1046.2, srh-105, srbc-18, str-159, gipc-1, ing-3, swan-1, F20G2.6, K03B4.9, cest-13, ttll-15, W02B12.12, wdr-12, F55H2.8, imp-3, srtx-1, tag-329, F40A3.3, gid-2, T09E8.4, F49D11.3, cyn-9, rgs-2, F07G6.10,
vps-22, F02E9.10, ptr-17, C54H2.4, srx-90, nhr-64, ttr-20, F07B7.8, cld-9, immt-2, spig-20, nhr-234, fdgt-2, R13D11.4, C33C12.10, srh-281, snb-1, Y116A8C.20, W05H12.2, dmsr-13, sri-15, K05C4.2, pole-1, T24C12.3, lron-3,
spe-43, T06G6.8, F26F12.5, clec-123, air-2, F35E8.2, nas-37, cyp-33E3, C18E9.7, srh-288, Y73F8A.10, W07G4.2, C25D7.5, acdh-7, R11G1.7, F59B1.10, M162.15, T26E4.4, srw-31, cest-9.2, idha-1, gcs-1, Y60A3A.16, M04G7.1, che-14,
bbs-8, Y81B9A.3, spp-5, F56C9.3, F23A7.3, K05C4.4, R07C12.4, copb-1, srx-26, C03B1.10, C17H11.5, C17C3.13, clec-72, cepr-104.2, F28F9.3, ifta-1, ugt-42, tmc-2, chil-13, lin-12, kcnl-2, sec-3, srbc-62, ZK418.7, K02G10.15,
srh-46, mrpl-18, K01A6.5, H41C03.2, fhod-1, nmat-1, F21C10.10, srh-31, sem-5, dhs-8, T27F6.10, nrx-1, dhs-29, rga-1, C11E4.8, srlf-24, spe-45, Y106G6H.16, C16C8.9, F36F2.7, Y41E3.18, gtap-1, slc-25A51, rig-3, M18.6,
pals-9, Y71H2B.11, C14C11.4, T16A1.4, C07C7.1, K09F6.6, C44B12.6, egl-21, acs-1, abhd-14, Y67D8B.1, Y38C1AB.3, F01D5.5, W09D10.4, F59A7.5, T22C1.12, ZK1098.11, C38D9.8, str-164, klp-17, T13C5.3, tnt-3, spe-8, F20B6.1, mca-1,
nssp-1, aph-1, C12D5.10, clik-2, H34I24.2, glr-9, srz-60, cpar-1, ins-24, lido-6, tpi-1, ZK154.1, nssp-87, clc-18, T03F6.3, ugt-24, T01B7.5, fars-1, Y82E9BL.3, C02F5.5, smi-1, nas-15, acd-2, C33A12.3, ttr-27,
dsl-1, ZK666.15, clh-1, F49H12.3, glb-34, ZK1055.6, C25H3.3, fbxb-116, srd-34, ZK1225.5, T20D4.10, F12E12.12, Y71G12B.22, T20F5.6, immp-1, zwl-1, F20E11.17, idpp-12, tat-4, inx-8, F38A6.4, dct-14, K10H10.5, xbp-1, W04G5.8,
E02H9.6, plpp-1.2, C08A9.3, ZC239.20, lmd-3, clec-242, C55B7.11, rpap-3, T09F5.1, gtnt-40, T04B8.2, nlp-66, nssp-63, E04F6.8, ssq-1, tpp-2, ugt-46, secs-1, F40H6.5, fbxa-20, F18A1.1, fbxa-148, C06E1.1, snap-29, Y57G11C.7,
F38C2.4, F42H11.1, T14B4.3, sul-3, F38G1.3, chil-16, dpy-26, C42C1.6, swt-6, C14A4.13, F44E2.4, Y69A2AR.27, lin-36, F58D5.7, F32A7.8, Y108F1.5, txt-5, W08D2.11, lis-1, F55H2.7, ttr-23, F54C8.7, T23F6.5, cec-7, R07E5.7,
math-19, F53F4.18, tfbm-1, srg-34, Y45F10C.6, tph-1, fbxc-18, C26G2.2, gtnt-8, Y53F4A.2, Y105C5A.1269, cyn-17, C03B1.7, tbx-11, pole-2, lfi-1, pitr-2, F47G6.3, F35E12.9, C44H9.5, F18A11.5, nhr-154, flp-4, nhr-96, scpl-3,
mrpl-32, srx-20, mei-2, F46C5.6, grd-12, T24D5.1, C02B8.6, R02F11.1, sqst-1, clec-25, egl-9, T10C6.16, msp-45, daf-3, C18H2.5, cox-15, atf-8, T22D1.8, cyn-1, klp-3, F58G1.13, Y22D7AR.7, T11G6.7, srab-4, Y53C12B.7,
R07E5.5, T07C4.3, H13N06.7, F57G4.11, hrg-14, nhr-267, Y54G2A.38, srbc-51, ehs-1, F44E2.6, Y11D7A.5, C54E10.6, Y54E5B.2, imp-1, F37F2.2, H06I04.3, sur-7, nspa-6, clip-1, B0410.3, K10G4.10, nhr-162, fbxb-59, fbxc-11, fbxb-19,
C13F10.6, ZC132.9, C54F6.6, T23H2.3, vig-1, F10E9.11, his-10, srlf-32, sdz-14, irld-13, nspg-7.1, let-268, hda-1, F40F8.4, znf-598, tag-340, rab-8, C31B8.16, F10A3.11, F15H10.12, C07B5.8, srh-258, pycr-4, M01G12.6, inft-2,
F01F1.11, C46F4.3, abhd-5.1, hap-1, T23G11.7, C41G6.16, F10G7.9, cest-9.1, msrp-1, H05C05.3, C24D10.6, B0361.3, Y51A2B.16, timp-1, K10D3.8, hpo-13, spig-15, glam-3, aat-9, C17E4.2, H14E04.4, E03H12.9, C01H6.3, ddx-17, etc-1,
taf-11.2, Y71H2AL.2, E02H9.3, Y68A4B.3, wht-6, meg-3, sna-2, str-227, srh-68, T09B9.4, gck-2, col-133, gmeb-1, uso-1, catp-7, K08D8.1, Y40B10A.5, idpa-2, T04C12.11, clec-245, F53H4.4, F13A7.12, zig-5, C15B12.3, phlp-2,
srg-25, ZK863.1, C40A11.4, C49A9.6, T02H6.5, F59A6.3, Y38E10A.14, pxd-1, fbxa-76, asg-1, Y57G11C.18, cpr-5, blos-2, mab-10, W05H12.4, F16B12.1, str-214, lgc-14, pepm-1, H20E11.3, taco-1, ctl-3, mrp-8, srpa-68, pho-1,
mtcl-1, lon-1, npp-12, W05B10.6, atf-6, F44F1.4, Y44A6D.7, H31G24.1, dgn-1, Y73B6BL.22, R05A10.5, C49A9.10, tbc-20, tcer-1, ubh-3, F17C11.11, unc-87, F58H1.5, cyp-13A3, K12D12.4, strt-7, col-137, utp-20, Y116A8C.38, sut-6,
xpo-3, F27E5.5, W04G5.16, glc-4, sri-17, C15B12.4, Y73B6A.1, ubc-20, srt-24, hrg-11.3, nhr-211, suro-1, F42E8.1, C07G1.7, Y55D5A.2, C47A10.12, lys-1, smf-1, Y39B6A.7, dod-23, C17C3.24, clx-1, fbxc-32, H27M09.5, T07H3.8,
B0281.6, mdh-1, Y17G9B.2, frpr-15, cri-3, inos-1, ctsa-4.2, F09C6.13, F20B6.7, F38B2.2, R02F2.1, rpc-1, ttr-9, pigu-1, rab-3, bath-30, cept-2, mgl-2, F59E11.7, W04G5.9, T07D3.9, T23E1.1, gpa-15, ZK945.4, nrsn-1,
skn-1, rle-1, bath-7, C50F4.4, trf-2, cut-5, F42G10.1, cdk-11.1, T05A7.7, pugs-11, lron-4, Y43C5A.4, H20J04.4, T20F10.2, ifd-2, fbxa-99, chil-23, Y13C8A.4, Y43F8C.5, chil-15, amt-3, D1081.5, scav-1, F58A6.1, ddn-1,
btf-1, F22F4.5, F58D5.6, F57A8.10, dim-1, cbp-3, F54D12.2, sin-3, magi-1, T23B3.5, cest-1.1, Y60A3A.25, srlf-35, slc-17.4, VY35H6BL.1, K03H6.1, F32D1.11, Y50D4A.5, srh-279, sptl-3, C32E12.4, clec-107, fbxc-5, K07A1.20, dsl-5,
nssp-34, T28F3.8, nhr-237, arx-2, act-5, ndua-8, clec-218, alh-5, M04C3.2, ZC581.2, F45G2.9, F54E2.4, srx-97, ZK353.3, srz-31, ceh-84, abu-10, srx-2, K11C4.2, Y119C1B.12, spr-1, F46C5.9, gcy-1, rege-1, K12H6.7,
pgap-2, hars-1, Y40B1A.2, K06A4.2, lid-1, flp-15, T23F1.3, sto-6, sri-51, srx-43, jip-1, fbxa-196, nhr-258, ZK546.2, rpl-23, Y77E11A.3, dbd-6, Y73F8A.13, F53G2.8, ftn-1, R105.1, T26C11.3, F48A9.1, F49F1.12, elo-2,
nhr-283, cic-1, T02G6.2, srbc-84, nlp-32, emb-8, ric-4, F01E11.17, nhr-123, W04E12.2, amx-2, F58F9.6, VB0393L.2, srsx-32, fars-3, npp-27, crmb-1, sut-2, F11D11.6, pdi-3, acp-2, srx-95, crim-1, iglr-1, nmur-1,
ZK1098.3, mce-1, lin-44, F09E5.7, Y40H7A.2, C01B10.44, T21E8.5, pgm-2, C49C3.7, lpd-5, Y39B6A.3, C25A11.1, F35E8.13, Y47D3A.20, cdk-1, tcc-1, R107.9, C56A3.4, szy-2, bath-13, cup-5, ZK643.2, str-78, pigk-1, C10A4.10,
C25F9.15, hgap-2, Y106G6G.2, W08F4.5, mcat-1, acs-13, magu-3, frpr-21, str-257, aps-1, ugt-29, K05D4.9, tat-2, R04F11.5, ppm-1.A, sbt-1, tag-273, Y45F10B.15, K07F5.17, F56D2.5, eif-3.C, srbc-29, cha-1, R144.11, glb-2,
inx-15, K07H8.8, wbp-4, F07E5.7, col-81, lat-2, F22H10.5, gad-1, daf-14, ZK105.6, dhfr-1, C18A11.4, pfk-1.1, evl-14, K07H8.7, rps-11, elt-3, mls-1, F35A5.5, pdi-1, srh-308, F35C5.4, mans-4, apr-1, Y5H2A.1,
F59B2.3, mct-2, fbxc-10, orc-1, T25B9.4, Y73F8A.15, F36H9.8, C46F11.6, math-5, hrg-7, H17B01.2, W01A8.8, fbxb-79, hda-10, Y50D4B.4, ant-1.1, col-37, T05E12.6, T03E6.2, ZK1240.8, lin-61, Y71A12B.2, srg-54, W04A4.6, ssp-34,
T12D8.5, pfd-6, F56C11.3, srh-123, str-69, gtbp-1, gst-37, irld-46, Y53F4B.12, F47B10.6, T16G1.3, sec-5, unc-68, C11G10.2, F55D12.5, irld-66, sru-27, rpn-10, F21C10.11, F59C6.16, nhx-2, str-224, bam-2, Y105C5A.17, R107.2,
math-6, fbxa-5, srj-5, dos-3, drd-10, ZK287.1, fbxa-135, str-258, add-2, F38B2.3, nhr-140, Y69H2.7, scav-6, clec-91, prmt-5, Y60C6A.2, glb-13, eor-1, C34E11.4, Y10G11A.1, C44B12.9, msd-3, T04C12.1, tlk-1, T28H10.1,
Y106G6G.1, F26F2.7, fbxb-58, B0393.4, nkb-3, F55A11.4, twf-2, R06A10.3, W04B5.5, inx-9, ZK856.5, ctg-2, srx-6, str-101, C18H7.4, Y46B2A.3, clec-216, R04B5.11, M03F4.6, nssp-70, D1086.7, far-8, rars-2, Y92H12BR.7, T25B9.6,
kola-4, F32D8.5, acr-21, sru-25, T08G3.7, spig-9, R10E9.3, F48C1.8, M162.5, ZC443.1, srbc-63, btb-18, ZC247.1, F17C8.3, ddr-2, F56D5.6, sdz-4, C10E2.1, mbk-1, mpz-3, Y69A2AR.28, tsct-1, C16C10.9, ttbk-8.2, F02D10.2,
paf-2, C47G2.3, fbxa-91, F14H12.8, ceh-48, F58F9.3, T05B4.9, F35G12.5, cyb-1, gphr-1, pole-4, col-162, 21ur-15405, hex-5, C54E4.4, srsx-1, B0035.18, ints-2, hsp-16.49, hnd-1, ncbp-1, T25G3.1, mam-1, ZK563.7, C16C2.4,
Y48G8AL.7, eng-1, F26A3.1, spex-2, ssp-16, F43C11.2, C04F5.2, F45G2.7, K09C4.6, hlh-14, F36H12.15, Y45F10A.7, C49F8.1, spig-11, srbc-41, comp-1, mgrn-1, W02F12.8, npr-13, lin-24, F21H12.2, ints-13, mpst-6, alh-11, lin-23,
smvt-1, rcd-1, unc-40, sdz-7, pax-1, 21ur-11407, T24D5.3, ZK1240.4, F15H9.1, B0244.4, T26C11.4, F26A3.4, 21ur-4153, C25F9.10, npr-25, hrg-4, AH10.3, sru-16, T02C1.1, T09A12.1, lhfp-4, sft-4, aagr-1, C41H7.2, Y19D10B.4,
ZK742.4, ife-2, srt-48, lgc-29, clc-30, rad-54.B, fld-1, ZK185.2, eri-6, daf-37, npp-18, F23A7.8, msp-113, srx-63, rpl-26, spe-5, Y41D4B.11, C35D10.1, toe-1, K10D11.5, eef-1A.2, srh-51, H04M03.3, dmsr-16, gpcp-1,
atl-1, ZK682.7, C09G9.8, K04F1.1, prp-8, unc-112, C39F7.1, H23N18.6, fbxc-12, clpr-1, H25K10.4, F55C9.6, AC7.3, F21C3.6, F26D11.13, cec-3, C15A11.4, F43C1.5, C23G10.5, Y57E12AL.1, F40G12.6, faah-4, hrde-1, B0303.4, C17C3.3,
str-139, srv-26, mps-3, dct-9, D1007.3, nuaf-3, cle-1, cest-34, F44B9.9, ZK154.4, phaf-1, Y43C5B.3, caap-1, F49E12.7, ent-1, Y105C5A.1272, unc-64, adbp-1, ZK1128.7, Y38E10A.17, F14F7.5, arrd-19, srt-26, ZK1321.1, fbxa-13,
clec-120, rnh-2, F35C11.2, E01G4.3, fat-2, Y116F11B.8, rhr-1, ZC204.12, ttbk-2.2, ltah-1.2, H20J04.1, dhhc-7, B0334.20, Y52B11A.20, srh-45, ncam-1, nhr-195, lmd-4, gtnt-53, Y41G9A.5, Y7A5A.6, F42H10.6, nas-6, Y70C5A.4, Y38E10A.9,
del-5, bca-1, nhr-124, dct-8, arrd-12, sea-1, gsnl-1, K02A2.5, W06D12.6, col-170, Y6B3B.1, C50F4.6, F46C5.4, hsp-1, F47C12.7, F59A3.8, fmo-4, mak-1, twk-45, F22G12.3, Y105E8A.14, R01E6.5, vha-4, hrde-4, F13H10.6,
F18C5.10, pitr-4, C14A11.2, popl-1, nssp-89, gip-2, F28B1.9, npp-25, ZC334.13, W09G12.10, C08F8.3, mtx-2, ZK84.4, lgc-36, cest-12, nemt-1, cyp-13A4, C49A9.9, T13C5.9, gas-1, dmsr-2, srbc-37, fau-1, fbxb-39, hum-7,
ZK1025.8, D2096.5, skr-21, gei-4, W07G4.8, ZK418.11, R08H2.10, Y51H4A.6, gpx-1, C25A11.10, wdr-48, nlp-78, srbc-55, C09G5.7, Y45G12C.11, ZK402.2, metl-13, W10G6.1, ZK1240.6, srj-1, Y41D4A.6, srw-39, F44B9.2, nas-16, F35D2.6,
coa-3, srx-18, srd-42, lec-9, acl-2, C13B4.1, W08F4.13, slc-46A, F18A11.3, crml-1, pigw-1, srw-79, srx-78, ZC53.4, srg-17, pqn-18, T28H10.2, arl-8, Y34B4A.7, srg-42, fbxa-89, ZK507.3, nhr-272, ctf-8, mans-1,
F11A1.2, ttr-29, F22E5.17, idpp-6, C50E3.6, C08G5.7, nhr-174, F20B6.4, Y59E9AR.2, srbc-23, dhcr-7, Y106G6H.14, tres-1, sto-5, intk-1, M04D8.8, srab-25, hsd-2, fbxa-24, T26H8.5, ruvb-1, ebp-3, srh-37, F08G2.7, maco-1,
grl-29, Y73B3A.7, ets-10, him-1, F07B10.4, C33C12.4, srh-296, srb-3, ZC13.1, C36B7.6, Y50D7A.8, sqv-6, Y41C4A.17, T26H5.10, C10E2.4, ZC334.7, mff-1, ark-1, nssp-33, F09C12.2, T26E4.3, hacl-1, str-116, trpl-3, F21D9.3,
F17C8.6, gtf-2F1, ZK354.6, unc-77, C09B9.85, srt-50, snr-4, arrd-8, wdr-46, sru-18, T27C10.8, frm-5.1, twk-20, coel-1, T12G3.4, mrp-1, nas-4, sydn-1, fbxb-114, srsx-36, pisy-1, T12G3.6, C44B11.6, kat-1, mel-28,
R10E8.3, txt-11, ubr-4, cya-1, unc-61, W03G11.2, ZC434.9, lin-54, tag-89, F49C12.1, K10G9.2, R08A2.5, asp-16, R01H2.8, lips-7, pugs-7, srg-20, nlp-47, Y43F8B.22, srg-68, pup-2, fipr-25, fbxa-101, K11H12.5, H05C05.1,
F54D5.17, tes-1, ess-2, F18E3.11, ZK662.6, fut-8, C30G12.1, C30E1.8, Y45F3A.5, T20D4.7, C34D4.3, trap-4, sru-19, nhr-170, F54D11.4, fbxa-214, nssp-68, bath-41, C29E4.15, sri-54, T18D3.6, F40G12.11, psa-3, Y87G2A.25, gly-15,
AH6.17, F14F8.9, H35N09.1, Y45G12C.3, cus-2, F55F8.2, vps-41, pnpt-1, irld-14, C08F11.7, C27B7.9, Y57A10C.10, hcp-6, W09G12.8, Y37F4.6, nspb-1, F28B4.1, ttr-45, tmem-132, fip-2, math-40, srj-55, T23G4.127, nhx-9, T08B6.1,
K10G4.15, C18H7.1, mex-5, har-2, T11F9.21, M70.1, C40A11.3, K10C9.4, Y116A8C.29, F28H1.5, VF13D12L.3, tag-293, gpr-2, idpb-5, F32D8.13, ceh-38, fbxb-17, C33A11.2, F16G10.7, K01A6.4, Y51A2A.16, srt-22, F09C12.8, irld-24, R11A5.6,
pdzd-8, Y17G9B.11, spig-10, twk-43, fbxa-19, unc-8, pugs-10, asm-2, str-56, F20A1.8, srg-31, ZK1127.5, citk-1, W02G9.10, R01H2.7, Y37H2A.13, ZK1058.9, ubh-1, F52E1.3, mrps-22, F14H3.12, wdr-37, K11D9.3, sig-7, pmp-1,
C26B2.8, C25F6.1, nob-1, srh-28, npr-37, oac-14, nex-2, Y59E1B.2, nssp-48, dnj-7, pah-1, pph-4.1, H16D19.3, twk-18, F07C4.10, T14G10.8, mpz-6, C36B1.13, R11G1.1, F32A5.4, aipr-1, acr-18, T05H10.1, R193.3, F53G12.13,
T23F2.2, nhr-148, srh-140, Y116A8C.19, R11D1.3, fbxa-79, srd-29, T17A3.12, F55H12.2, aha-1, F56G4.6, scrm-6, C13G5.2, srh-48, F42A9.9, C25E10.12, C50F2.2, clec-162, B0507.1, vha-16, K11C4.1, dct-11, F53A9.6, K07F5.12, B0205.12,
Y105E8A.11, K07B1.7, apc-11, otpl-8, tbp-1, T27A3.5, ceh-76, sas-4, poml-1, Y8A9A.3, Y55D5A.4, F36G9.7, srx-115, chst-1, amph-1, nspe-3, syx-16, Y106G6H.6, amx-3, C15B12.8, srw-41, lyst-1, F40D4.12, 21ur-14652, Y22D7AR.2,
K08E4.2, dolk-1, ndub-2, Y58A7A.4, R08A2.7, nhr-50, smu-2, vha-10, C50B8.4, cosa-1, T19B10.12, C27A7.8, tbg-1, C17H11.6, tag-307, scl-11, nhr-192, B0207.2, tnsl-1, unc-46, pif-1, kin-1, F31D5.6, lec-5, F36A2.9
